galactosemia 4
Mus musculus, Alliance of Genome Resources disease annotations

A galactosemia characterized by persistent congenital galactosemia due to deficiency of the enzyme galactose mutarotase that has material basis in homozygous or compound heterozygous mutation in the GALM gene on chromosome 2p22.

Identifier: DOID:0060969
Synonyms: GALAC4; galactosemia IV; galactosemia type 4; galactose mutarotase deficiency; GALM deficiency; GALM-RELATED CONDITION
Parent terms: is a galactosemia
Evidence codes: IEA electronic annotation

Associated genes (1):
- Galm (galactose mutarotase): implicated via orthology, IEA based on GALM (Hsa)
